Organism: Homo sapiens
Source: ChEA3 tissue library, urinary
Content: genes co-expressed with the factor in samples of this tissue

Co-expressed genes (300):
L1TD1, LIN28A, TERF1, CRIPTO, CNMD, USP44, VRTN, TRIM71, RP11-640N20.6, ZSCAN10, POU5F1, NLGN4X, C1orf94, DNMT3B, GUCA1A, DPPA4, NANOGP8, CYP2A13, FGFBP3, SLC7A3, SOX2, NR6A1, RP11-277E18.2, LRAT, POLR3G,
DPPA5, UCMA, GABRB3, OPTC, HES3, CFAP95, CACNG7, AASS, GET1P1, C13orf42, TUNAR, CCDC63, PTPRZ1, GABRA5, LRRN1, RPL39L, RP5-1155K23.4, RIT2, FAM131B, IGSF1, ANOS1, PRDM14, PHC1, OTX2, TMEM132B,
FEZF1, GRID2, PMEL, RP11-359E7.3, PCYT1B, C19orf84, RND2, RP11-320A16.1, SYNDIG1L, HLA-DPA3, NKAIN1, LHFPL1, RP11-486M3.3, CRABP1, UGP2, HAPLN4, CPNE9, KRTAP13-4, GRPR, SYT6, LRRK1, OR52A1, CENPVL1, RP11-141O19.1, APELA,
PLA2G3, C5orf47, NLN, GARIN1B, SEPHS1, VASH2, GPR139, RP11-547M24.1, CTD-2561J22.3, GPC4, GPR176, DAZL, CRYBA4, CALN1, PROKR1, TMEM151B, HTR1A, BNIP3P9, CUZD1, HCN4, AP1S2, CTD-2537I9.19, M1AP, MTA3, CCDC172,
FOXH1, NAP1L3, DPPA3, HNRNPA1, HSP90AB1, GYG2, ECEL1P2, RP11-350D17.3, CRYGEP, CHGA, SALL2, ABHD12B, PKIB, HHLA1, TAFA4, GH2, SLC2A3, MEGF10, ATP1A2, CAMKV, RP11-114H24.2, PABPC1L2B, GLT1D1, PDYN, RP11-240B13.2,
ZIC3, MSANTD3-TMEFF1, VN1R46P, ADD2, STK26, FOXA3, SINHCAF, OR52N2, GTF2E1, PTPN5, KLHL7, EIF4E1B, PLAAT5, NANOGP2, UNC5D, AKAP14, CTPS2, GPM6B, IDO1, MOB4, GPR19, CYP2S1, SPATA31A6, CCKBR, VAT1L,
ZNF649, CA14, PYDC1, CDX4, ECEL1P1, NDUFAF7, ANO10, SCGB3A2, ETV3L, RP11-478C6.5, TESMIN, INPP5F, B3GNT7, RAB3C, RPL7P20, CHRNA9, GCNT2, TNFSF11, MYOZ3, CATSPER4, DPPA2, SLC25A3P1, SCG3, GLS2, LRRC37A12P,
CST11, OR7E5P, CYP26A1, CHEK2, SALL4, DPYSL3, RAB39B, KIF5A, PAICSP7, LCK, FNDC7, FKBP1B, PSIP1, SYN3, GDPD2, ZNF589, ACTN3, PPM1J, PDZD4, CEBPZ, RAD1P2, JPH4, IGF2BP3, HSPE1-MOB4, TMEM121B,
CRYGB, TEX13B, RNASEH1P1, IGLON5, RIMS3, TMEM132D, HTR3A, CNTNAP2, IGSF21, CRIPTO3, RP11-359H3.1, CLDN6, CD24, TENT5B, EIF2AK4, C2orf78, RBPMS2, CCNB1IP1, SEPTIN3, CENPH, CCNG1, ZDHHC22, GFPT2, RMI2, PLP1,
TSGA10IP, SLC27A6, GRIA4, NKX1-2, ZNF738, NFE2L3, GALNTL5, EQTN, SNRPN, RP11-78F17.3, CTD-2195M15.1, RLN3, PAK1, GLT6D1, GJA1, CTSV, MAGEB3, TNFRSF8, RP11-168P6.2, TRIML2, RP11-554D14.2, NELL2, LRIG1, AZGP1P2, CNKSR2,
NAP1L2, PROKR2, SFRP1, PNPLA5, SLC16A1, DDX25, SELENOV, GFY, FXYD7, MSH2, PPIAP14, PRB3, ATCAY, MAGEB1, ABCB10P1, CADM2, NUDCD1, SOX3, CDCA7L, AGPAT5, PPP1CC, ZMAT4, AC084121.17, RRAS2, NPIPA2,
WIPF3, TRAPPC13P1, ZC4H2, BUB1B, ADCY2, FZD7, TDRP, RP11-420K14.3, CD200, MAGEB17, CRYBB1, NCAN, CTD-2207O23.12, SLC2A14, NUDT10, AC072052.7, SDHAF4, MOB3B, LCN9, MAP2K6, TRIM36, ZIK1, OLFM2, MSX2P1, SEC14L5

Transcription factor: ZFP42 (ZFP42 zinc finger protein)
